# NONMMUG021278

Organism: Mus musculus
Source: miEAA, NPInter mature

microRNAs (3):
mmu-miR-320-3p mmu-miR-142a-3p mmu-miR-22-3p
